Organism: Drosophila melanogaster
Source: FlyBase phenotype annotations (phenotypic class, or the anatomical structure affected)

Genes whose perturbation gives this phenotype (3):
- if (inflated): if<B4> PMID:8026331
- mys (myospheroid): mys<11> PMID:8026331
- numb (numb): numb<1> PMID:8426233

Phenotype: muscle cell of abdominal 6 ventral longitudinal muscle 1
Any muscle cell (FBbt:00005074) that is part of some abdominal 6 ventral longitudinal muscle 1 (FBbt:00058697).
Identifier: FBbt:00000892
Synonyms: A6 VL1 cell
Parent terms: is a muscle cell of A1-7 ventral longitudinal muscle 1; is a abdominal 6 ventral longitudinal muscle cell; part of abdominal 6 ventral longitudinal muscle 1
